Organism: Homo sapiens
Source: Harmonizome dataset GO Biological Process Annotations 2015
Set type: biological process

Genes (83):
ADAMTS18, ALOX12, ANO6, ANXA2, ANXA5, APOE, APOH, ASIC2, C1QTNF1, CAV1, CD34, CD36, CLEC4M, CPB2, CYP4F12, CYP4F2, DMTN, EDN1, ENPP4, F11, F12, F2, F2R, F2RL1, F3,
F7, FCER1G, FOXA2, GP1BA, GP5, HPSE, HRG, HS3ST5, KLKB1, KNG1, KRT1, LBH, LYN, NFE2L2, NOS3, PDGFA, PDGFB, PDGFRA, PDPN, PLAT, PLAU, PLAUR, PLEK, PLG, PRKCA,
PRKCD, PRKCQ, PRKG1, PROC, PROCR, PROS1, PSEN1, PSEN2, PTPRJ, SCARA5, SELP, SERPINB2, SERPINC1, SERPINE1, SERPINE2, SERPINF2, SERPING1, STAB2, STX2, STXBP5, SYK, TC2N, TEC, TENT5A, THBD,
THBS1, TLR4, TMPRSS6, TSPAN8, UBASH3B, USF1, VAV2, VTN

Set: regulation of coagulation
Any process that modulates the frequency, rate or extent of coagulation, the process in which a fluid solution, or part of it, changes into a solid or semisolid mass. (Gene Ontology, GO_0050818)
Link: http://amigo.geneontology.org/amigo/term/GO:0050818
